Organism: Homo sapiens
Source: ChIP-Atlas target genes
Method: ChIP-seq peaks within 1 kb of the transcription start site, averaged over public experiments; at most 1,000 genes are listed

Genes ranked by mean peak score (1000):
SPATC1L, DENR, MTRNR2L2, HIBADH, PKNOX1, NLK, RFX1, FLAD1, SMARCD2, SP2, LRCH4, FBXO24, FBH1, ANKRD16, AK2, CDK12, EIF4A1, ZSWIM3, ACOT8, MTRNR2L8, ERCC6L2, RAB5B, KDM4B, MAF1, GTPBP6,
FRMD5, ZNF687, RPS11, EVI5L, ZMYM2, ZNF141, ZSWIM4, ZNF564, TCF3, ATG9A, ANKZF1, SLC25A25, TMEM160, MARCHF4, HBP1, NAIF1, LMTK2, ACAP2, MAP2K2, CIC, XYLB, GATAD2A, ZNF718, SH3GL3, PRDX1,
KAT6B, MRTFA, SRP19, AKTIP, ANKHD1-EIF4EBP3, ANKHD1, CABLES2, KHSRP, ELMO2, TOM1L2, DRC3, SKA3, MRPL57, TUBGCP5, ACTR1A, SLC15A4, BTBD10, TUBB4B, PSMD5, ZMYM5, ENSA, ZBED11, NFATC2IP, SLC25A11, RNF167,
GDI2, ZC3H6, CENPA, IQSEC3, RPL12, LRSAM1, ATP5F1B, PUF60, PABPN1, STYXL1, IER5L, CAND1, QRICH1, SESN1, ZZZ3, WDR74, BCAS3, SP1, NCAPG, RAB11B, FRYL, E2F6, CGGBP1, CDH15, PGK1,
TMEM209, TRAF2, TAF7, ABHD2, MARCHF7, G3BP1, ZNF654, ARF3, HNRNPC, BANP, GLCE, TLE1, EIF2AK3, ZCCHC14, BSN, STXBP4, COX11, OSBPL2, ZNF724, HDGFL2, TBC1D10B, MYL11, YJU2, DNM2, RBM27,
OSBP, SCRT2, NUMB, IREB2, STT3A, AMD1, POLDIP3, PLAG1, CHCHD7, SMG5, MTRFR, TEPSIN, NDUFAF8, KANSL3, PXMP2, POLE, BPGM, ANKFY1, ZNF609, TMEM45A, PTPN4, RBM15, CHAF1A, UGP2, STIP1,
RAB40C, CYTH2, TMEM18, OGDH, NFE2L1, NCOA4, NOP14, GRK4, IFRD1, RPS19, SNAP25, PPP4R3B, CBX5, MAPK14, MACO1, PBLD, HNRNPH3, DNAJC6, PPIA, ACTR3C, HNRNPA1, ID2, DRC4, EPHA7, SLC39A3,
LUC7L2, GPR158, TMEM60, PHTF2, NAA35, HNRNPL, PRRC2B, RBM17, PODNL1, DCAF15, SLC25A42, RHOB, MYH10, CCDC61, ASXL1, PPM1B, CHGB, GTPBP1, CPLX2, SIM1, NCOA2, H2AZ2, RGS9, HIP1, MAD1L1,
PANK2, DCAF7, HNRNPH1, IP6K1, DNAJB1, FMNL3, PACSIN2, ZNF773, ORC2, ERCC2, RAB3A, MAP3K3, MLLT1, RHPN1, ZNF595, AGBL3, CCNG1, MSANTD4, TMEM170A, TCERG1, GSN, HYCC1, SIRT4, MYH9, DCTN4,
CRLF3, CCDC137, POLR2J3, MAPK8IP3, RC3H2, RPL10A, HLTF, EIF4A2, KIF1B, KDSR, TNRC6B, RPLP0, GATAD2B, AKAP11, EHBP1, ZNF281, SPC24, NUFIP2, SMPD3, ZNF440, NUBP1, PGAP2, HNRNPAB, TAS1R1, NOL9,
SFXN5, ABCA7, TRAFD1, PC, COQ9, CIAPIN1, STX5, DCUN1D4, RMI1, HNRNPK, PAXBP1, ZSCAN32, ZNF174, ALKBH5, OPA3, WWOX, EIF5, KIAA0232, PPP6R1, INO80C, JPT1, XPO1, SEPTIN7, SPSB3, GADD45A,
NAA38, CYB5D1, DEPP1, PEF1, ZNF92, EPS15, KMT5C, DDX19B, MATR3, ZBTB4, UHRF2, ZRANB3, R3HDM1, SLC26A2, ACTR2, HRAS, AARS1, MAFA, USP3, RAB5C, ERI3, CDC5L, CCDC92B, CHD6, GBA1,
NDUFS7, MAML1, AKAP1, GREB1, SP3, DARS1, RICTOR, KLF5, POLR2A, SEPHS2, KDM4A, GATM, DNAJB5, WFS1, PHF20, CAMTA1, ZNF443, SRSF7, TTC23, LRRC28, TIPIN, MED30, RPN2, ZNF669, SFPQ,
CEP131, H4C15, H4C14, EIF4A3, PMS1, ORMDL1, HTT, HPCA, SCAMP5, RUVBL1, RPL17-C18orf32, RPL17, MTOR, TSACC, CCT3, BAIAP2, MPZL1, ADGRL1, NBPF1, ITFG2, IFT27, COPB2, XPC, LSM3, C19orf48P,
KIFBP, FKBP5, ZSWIM1, SRSF10, ETV5, ETFA, ASNS, MROH8, AZIN1, TDRKH, MMS22L, HGH1, ZNF563, CHD8, LIX1L, PDP2, RPS28, NDUFA7, FAM135A, VAMP1, ZNF555, EEF1A1, SPRYD3, RAB8A, XKR7,
STRIP1, SYP, ECHS1, MBTPS1, LAMP1, RBMX, TAOK1, RRBP1, POLR3A, PCF11, TRIQK, DGAT1, STPG1, NIPAL3, RNF34, HNRNPR, BAZ1B, CCNC, KLLN, PRDM11, UBP1, SLC25A19, CDR2, PDRG1, ASPH,
BARHL1, PRC1, TOM1, MTMR12, CASZ1, SUPT5H, ATF7IP, ERGIC2, TRAPPC9, ATP7B, ALG11, PSKH1, CAPS2, CHPF2, MED1, AKAP8, GDAP1, SUN2, MEGF9, SPRTN, EXOC8, NOL11, RPS6, SRRM3, DNAJC27,
PER2, MICOS10-NBL1, MICOS10, ING1, COPS7B, GFPT1, TRAPPC2, OFD1, RSBN1L, ARL6IP1, RPL18A, ATP6AP1, PLEKHH2, RRAGC, IVNS1ABP, UBTD1, MMS19, ENO1, BBX, XAB2, KMT5A, WBP1, RUFY1, POLR3D, CD58,
ZNF91, KMT2C, PWWP2A, ZNF823, EHD1, ZBTB7A, LRRC37A3, ACVR1, CREBRF, MXD4, CFAP70, SEC22C, NF2, NXF1, PURA, DAPK3, KAZALD1, KIAA0513, TANGO2, PDIA6, TECR, MYLIP, SRI, SETD5, SYT7,
CANX, TMEM9, SPDL1, CDC25C, ZNF799, INIP, BCL2L1, CREB3L2, ISOC2, UNC80, RCC1, MRPL37, CYB5R5, FUS, ARID1A, ANKRD54, RNF19A, IER5, LCORL, ZNF66, PRMT1, ATF2, CEP350, TSPAN31, ZNF430,
KIAA1191, NANP, UAP1, FAM53C, SPRY1, CHLSN, RAPGEF2, COPG2, TP53BP1, NPAS4, SRCAP, LOC730183, GNAZ, TLE4, RAB40B, NFKBIZ, FAM222B, HSPA4, AFG2B, RBM19, MCU, MEAK7, NRL, ZBTB20, SLC1A5,
TNIP1, FASN, TRIB1, TMCO1, ASF1B, H4C12, HSPH1, INTS6, HMGCS1, TAF4, HSBP1, UVRAG, PGD, HEXIM1, AHCY, CYCS, MARCHF3, H2AC19, H2AC18, BTG1, POLR3E, JUP, SEC62, ATP5F1E, TJP3,
SSBP2, WBP1L, PLIN3, DDHD2, ADI1, OTX1, WWP1, RPUSD3, FMN1, HEY1, FLOT1, CACNG2, STX7, TMEM218, CRH, DBR1, TRAF7, NANS, BICDL1, SCG2, SLFN5, MRPL28, CALM1, PDXP, HERC1,
PFKFB3, CCDC63, ING3, PIK3R3, SCAI, ANP32E, C6orf89, CBLB, ZNF346, JARID2, ZNF143, SLC25A24, ATP6V0E2, HDAC4, FYN, PABPC1, DDX59, TOP2A, S100A8, FKBP4, RPS20, SPAG16, MRPL34, DAZAP2, ARL4A,
TNFSF9, GRPEL1, CITED2, TEN1, ACOX1, ADRM1, SFXN3, PDZD7, CTXN2, PPP3CA, CHRM4, PDE6D, CCNL2, USF3, CUL3, SPIRE2, SALL4, TSEN54, ICMT, POR, SPAG7, RFX3, PNKD, HEMK2, MCM7,
AP4M1, DDX5, PER3, CSRNP2, TPD52L1, SMNDC1, SIPA1L2, HSPA1B, GOLPH3L, CDC20, CASKIN2, AFF1, ITSN1, SLC41A1, CCDC102A, ZNF700, SMIM10L1, PRH1-TAS2R14, HESX1, APPL1, NKTR, HES3, KCNK12, KCNAB2, ANKRD13C,
SLC39A1, KCTD9, CDCA2, RPL7A, MED22, KANSL1, PPP2R5A, COQ7, CHIC2, ZNF367, GPR108, MLH1, EPM2AIP1, TEAD1, SBDS, INKA2, TTBK2, TMEM53, ARMH1, ZBTB37, SCRIB, WDR6, UBE2S, VPS37D, GTF2B,
MROH1, CREB3L4, AP2A1, HSPA5, DNAH2, GRB2, SNX16, LRATD2, SHKBP1, ARRDC3, CHRNB2, RSRP1, BAMBI, TMTC4, NXT1, AHCTF1, ELF2, DDX20, KCTD7, CTTNBP2NL, SOCS5, FSIP1, CCT8, WDR17, TUT1,
RBX1, PGBD5, KCTD14, ATF7-NPFF, ATF7, SP4, DIAPH3, OSBPL3, ENTPD7, CNNM2, CRYZL1, ZNF124, FOXO1, PPIF, ZNF670, SLC3A2, INTS13, FGFR1OP2, LSM8, EIF2B3, TYW1B, GTF2A2, ABCB10, FAM76A, RPS12,
TYW1, DCTN2, EIF1, DNAJC25-GNG10, DNAJC25, ZNF44, HTR5A, HNRNPLL, TTI2, ZNF491, GADD45B, RGPD2, RGPD1, RFC5, NARF, RPS15, CRYBG1, YBX1, PDZK1, ZNF286A, HPD, HAPSTR1, AP3B2, SEZ6L2, NR2C2,
ASPHD1, RGS9BP, MKNK2, ANKRD27, TRIM35, PTK2B, MTF2, PPM1K, ORAI1, ZFP91, CEBPG, SF1, S100A13, NSUN3, DHFR2, DNMBP, ZNF774, BZW1, RUNDC3A, PSMD9, TRNAU1AP, CPNE4, NDRG1, PRKACA, MEMO1,
DCXR, FANCF, C1orf74, ABHD8, H4C11, C5orf24, LMAN2, TOP2B, SELENOI, ADGRF3, H2BC18, UBE2D3, MRPS7, GGA3, CAPZA2, SOCS1, PTPN13, SDCBP, NKIRAS1, SWSAP1, RPL27A, TMSB10, FHIT, DNPEP, AKAP13,
AURKAIP1, SRSF2, MFSD11, CCNJ, ZMIZ1, LHFPL5, DCAF11, CEP126, CYREN, LRIG2, SSBP1, H4C3, ZNF211, SMDT1, RBPJ, PLS1, RPS7, WDR77, ATP5PB, SRSF3, TTC32, CRYM, DZIP3, CIP2A, RFX2,
GLS, ZNF195, PCMTD1, CDC25B, ZFAND4, IVD, ABTB2, PAF1, SLC35B4, PCNX3, AGPAT1, ID1, TOB1, ALKBH7, RPL36AL, MGAT2, YIF1A, CD55, HSPA2, UBC, LPXN, PPFIBP1, MTFR1, H3-3B, ACTR1B,
POP7, SCG3, SDC2, MEA1, KLHDC3, YPEL2, C17orf58, KAT7, DNAL4, ERAP1, ZNF14, NFYC, PGBD4, JPT2, EMC7, NEU1, CBX3, ZFAND5, USP39, SRRT, LINC02210-CRHR1, INTS10, SRSF6, E4F1, GPATCH3,
RAB39A, ANO10, PXYLP1, CXCL3, SYN3, RPLP1, ATF3, SAP30L, EXT1, SLC46A3, LIN37, CYB5R4, P4HA1, DPY19L3, NCK1, ARPC3, GSTP1, RPS2, TGOLN2, ZNF709, AAMP, KCNT1, ETV6, GLIS1, EPB41,
TFRC, ARVCF, WDR27, CSKMT, C6orf120, C11orf98, NRBF2, TRIM37, PBX1, BRD2, ZKSCAN2, ADAT1, RAB33B, TOMM40L, ZNF626, WDR73, MAPK9, ZNF691, TUFT1, BZW2, ANKMY2, ZNFX1, POLG, TNFRSF13C, DDIT4,
HACL1, BTD, SRSF4, ZNF775, XKR4, ERRFI1, SAXO1, RRAGA, TUT7, VPS37B, NABP1, CA13, RELCH, PIGN, STARD3NL, CNP, DCAF6, GRK6, TXNDC16, GPR137C, ZNF442, RNF13, PMAIP1, H4C8, MPC2,
SMARCA2, ERV3-1-ZNF117, ERV3-1, FSCN1, CHD2, CALB1, CIT, PAFAH1B2, DYNLRB1, SPTBN4, FBXO31, TBC1D22A, PRDX4, ZNF77, THOC3, RNF139, GOLGA7B, MCC, TUBB2A, IKZF5, ACADSB, HEXIM2, PIH1D1, ZNF253, FAM174C,
KLHL25, CCDC88A, H2BC21, PARK7, VASN, NBN, FZD6, SBNO1, NUP62, IL4I1, ATF5, SLC25A28, C22orf39, USP54, METTL2B, SAP18, CBX8, OAT, FMC1-LUC7L2, FMC1, MCL1, TAB3, FZD4, MAPK8IP2, PDE4DIP

Factor: ARID2 (AT-rich interaction domain 2)
